Organism: Homo sapiens
Source: Enrichr library InterPro Domains 2019
Set type: genes whose proteins contain a domain or belong to a family
Resource: https://www.ebi.ac.uk/interpro/

Genes (23):
AEBP1, BTBD9, CNTNAP1, CNTNAP2, CNTNAP3, CNTNAP3B, CNTNAP4, CNTNAP5, CPXM1, CPXM2, DCBLD1, DCBLD2, DDR1, DDR2, EDIL3, F5, F8, IFT25, MFGE8, NRP1, NRP2, RS1, SSPOP

Gene set: Coagulation factor 5/8 C-terminal domain
